NFKB1 (Homo sapiens): relations recorded in curated interaction databases

NFKB1 interacts with A2ML1 (IntAct) [PMID 25609649]; ABCC2 (IntAct/BioGRID) [PMID 21988832]; ACACA (IntAct) [PMID 25609649]; ACBD5 (BioGRID) [PMID 34079125]; ACTA2 (IntAct) [PMID 25609649]; ACTB (IntAct) [PMID 25609649]; ACTBL2 (IntAct) [PMID 25609649]; ADRM1 (BioGRID) [PMID 35831314]; ADSL (IntAct) [PMID 25609649]; AHSA1 (IntAct) [PMID 25609649]; AIFM1 (IntAct) [PMID 25609649]; ALDH5A1 (IntAct) [PMID 25609649]; ALOX12B (IntAct) [PMID 25609649]; ALPI (IntAct) [PMID 25609649]; ANKHD1 (IntAct) [PMID 25609649]; ANKRD24 (IntAct) [PMID 25609649]; ANXA1 (IntAct) [PMID 25609649]; ANXA2 (IntAct/BioGRID) [PMID 25609649, 36096861]; ANXA4 (BioGRID) [PMID 20237821]; APBB2 (BioGRID) [PMID 17567906]; APLP2 (IntAct) [PMID 20195357]; APOA1 (BIND) [PMID 15494311, 15829968]; APRT (IntAct) [PMID 25609649]; AR (HPRD) [PMID 8798655]; ARF4 (IntAct) [PMID 25609649].
NFKB1 interacts with ARL4D (BioGRID) [PMID 33961781]; ATAD1 (BioGRID) [PMID 35271311]; ATAD3A (IntAct/BioGRID) [PMID 25609649, 27609421]; ATAD3B (BioGRID) [PMID 27609421]; ATF3 (HPRD) [PMID 7692236]; ATM (BIND) [PMID 15494311, 15829968]; ATP1A1 (IntAct) [PMID 25609649]; ATP5F1A (IntAct) [PMID 25609649]; ATP5F1B (IntAct) [PMID 25609649]; ATP5F1C (IntAct) [PMID 25609649]; ATP5PF (IntAct) [PMID 20195357]; AURKA (IntAct/BioGRID) [PMID 25609649, 26186194, 27609421, 28514442, 32989298, 33961781]; AURKB (BioGRID) [PMID 27609421]; AZGP1 (IntAct) [PMID 25609649]; BACE1 (BioGRID) [PMID 29315574]; BANP (BioGRID) [PMID 18981184]; BARD1 (BioGRID) [PMID 33024116]; BCL3 (BIND/IntAct/BioGRID/HPRD) [PMID 8428580, 10362352, 10469655, 14678988, 15469820, 15829968 and 4 more]; BICD2 (BioGRID) [PMID 28718761]; BIRC2 (BIND) [PMID 15494311, 15829968]; BIRC3 (BIND/IntAct/BioGRID) [PMID 15494311, 15829968, 25241761]; BLMH (IntAct) [PMID 25609649]; BRCA1 (HPRD) [PMID 12700228]; BRMS1 (BioGRID) [PMID 17000776]; BSG (IntAct) [PMID 25609649].
NFKB1 interacts with BTRC (IntAct/BioGRID/HPRD) [PMID 9990852, 11158290, 11953428, 12482991, 22388891, 25900982 and 3 more]; C1orf52 (IntAct) [PMID 20195357]; C4orf19 (IntAct) [PMID 25609649]; CAPZB (BioGRID) [PMID 35831314]; CARM1 (BioGRID) [PMID 14729568, 35831314]; CAT (IntAct) [PMID 25609649]; CCN3 (IntAct/BioGRID) [PMID 26186194, 28514442, 33961781]; CCNA2 (BIND) [PMID 15494311]; CCND1 (BIND) [PMID 15494311, 15829968]; CCR1 (BioGRID) [PMID 33961781]; CCT2 (IntAct) [PMID 25609649]; CCT3 (IntAct) [PMID 25609649]; CD82 (BIND/IntAct/BioGRID) [PMID 15494311, 15829968, 25241761]; CDK1 (IntAct) [PMID 25609649]; CDK9 (HPRD) [PMID 12173051]; CDKN1A (BioGRID) [PMID 33572115]; CDSN (IntAct) [PMID 25609649]; CDX2 (BioGRID) [PMID 17876541]; CEBPB (BioGRID/HPRD) [PMID 1518839, 11160296]; CENPE (BIND) [PMID 15494311]; CEP112 (IntAct) [PMID 25609649]; CEP162 (IntAct) [PMID 25609649]; CFAP73 (IntAct) [PMID 25609649]; CFL1 (IntAct) [PMID 25609649]; CFLAR (HPRD) [PMID 13679070].
NFKB1 interacts with CHD3 (IntAct) [PMID 25609649]; CHEK1 (BioGRID) [PMID 33024116]; CHEK2 (BioGRID) [PMID 21466675]; CHUK (IntAct/DIP/BioGRID/HPRD) [PMID 10469655, 11976329, 14743216, 25609649, 35271311]; CKAP5 (IntAct) [PMID 25609649]; CLN6 (BioGRID) [PMID 27609421]; CLU (BioGRID) [PMID 20068069]; CNOT11 (IntAct/BioGRID) [PMID 27173435]; CNOT2 (IntAct/BioGRID) [PMID 27173435]; CNOT6 (IntAct/BioGRID) [PMID 27173435]; CNOT6L (IntAct/BioGRID) [PMID 27173435]; CNOT7 (IntAct/BioGRID) [PMID 27173435]; COMMD1 (IntAct/BioGRID/HPRD) [PMID 14685242, 15799966]; COMMD10 (IntAct/BioGRID) [PMID 15799966]; COMMD2 (IntAct/BioGRID) [PMID 15799966]; COMMD3 (IntAct/BioGRID) [PMID 15799966]; COMMD4 (IntAct/BioGRID) [PMID 15799966]; COMMD5 (IntAct/BioGRID) [PMID 15799966]; COMMD6 (IntAct/BioGRID) [PMID 15799966]; COMMD7 (IntAct) [PMID 15799966]; COMMD8 (IntAct/BioGRID) [PMID 15799966]; COMMD9 (IntAct/BioGRID) [PMID 15799966]; COPB2 (IntAct/DIP/BioGRID/HPRD) [PMID 14743216, 21988832, 25609649, 27609421, 35140242, 35831314]; COPS5 (IntAct/BioGRID) [PMID 21145461, 21988832]; COPS6 (IntAct/BioGRID) [PMID 21145461].
NFKB1 interacts with CSTF3 (BIND) [PMID 15494311, 15829968]; CTBP2 (BioGRID) [PMID 30585266]; CTNNB1 (BIND/IntAct/BioGRID/HPRD) [PMID 15829968, 19358846, 25241761]; CTSD (BIND) [PMID 15494311, 15829968]; CUL1 (BioGRID/HPRD) [PMID 14743216, 35831314]; CUL3 (IntAct/BioGRID) [PMID 21145461]; CUL4A (IntAct/BioGRID) [PMID 21145461, 30945288]; CUL4B (IntAct/BioGRID) [PMID 21145461]; CUL5 (IntAct/BioGRID) [PMID 21145461]; CXCL10 (BIND) [PMID 15494311]; CXCL8 (BIND) [PMID 15494311]; DBT (IntAct) [PMID 25609649]; DCUN1D1 (IntAct/BioGRID) [PMID 21145461]; DDB2 (BIND) [PMID 15494311, 15829968]; DDX17 (IntAct) [PMID 25609649]; DDX21 (IntAct) [PMID 25609649]; DDX39A (IntAct) [PMID 25609649]; DDX3X (BioGRID/HPRD) [PMID 14743216, 35831314]; DDX46 (IntAct) [PMID 20195357]; DDX5 (BioGRID) [PMID 35604033]; DHRS7B (IntAct) [PMID 25609649]; DHX15 (BioGRID) [PMID 35831314]; DIRAS2 (IntAct) [PMID 25609649]; DLG2 (BIND) [PMID 15494311, 15829968]; DNAJC7 (IntAct) [PMID 25609649].
NFKB1 interacts with DNMT3L (BioGRID) [PMID 24952347]; DPF1 (BioGRID) [PMID 22334708]; DPF2 (BioGRID) [PMID 20460684, 22334708]; DPF3 (BioGRID) [PMID 22334708]; DPM1 (IntAct/BioGRID) [PMID 25609649, 27609421]; DST (IntAct) [PMID 20195357]; DYNC1H1 (BioGRID) [PMID 35831314]; DYNC1LI2 (BioGRID) [PMID 35831314]; E2F1 (DIP/BioGRID/HPRD) [PMID 9368006]; ECSIT (BioGRID) [PMID 25355951]; EEF1A1 (IntAct) [PMID 25609649]; EEF1AKMT3 (BioGRID) [PMID 33961781]; EEF1D (IntAct) [PMID 25609649]; EEF1G (IntAct) [PMID 25609649]; EHD1 (BIND) [PMID 15494311, 15829968]; EIF3I (BioGRID) [PMID 27609421]; EIF4A1 (IntAct) [PMID 25609649]; ELAVL1 (IntAct) [PMID 25609649]; ELF1 (BioGRID/HPRD) [PMID 7862168, 9094628]; ELF3 (BioGRID/HPRD) [PMID 11036073, 23687337]; ELOB (BioGRID) [PMID 27609421]; ENO1 (IntAct) [PMID 25609649]; EP300 (BioGRID) [PMID 11739381, 12471036, 12960163, 14662860, 20065107, 22013068 and 1 more]; EPHA5 (IntAct) [PMID 25609649]; ERCC6 (IntAct) [PMID 20195357].
NFKB1 interacts with ESR1 (HPRD) [PMID 7651415]; ETFA (IntAct) [PMID 25609649]; ETS1 (IntAct/BioGRID/HPRD) [PMID 9094628, 25241761, 35140242]; EXOC4 (IntAct/BioGRID) [PMID 35140242]; FAM131B (BIND) [PMID 9865693]; FARSA (IntAct) [PMID 25609649]; FBL (IntAct) [PMID 25609649]; FBP1 (BioGRID) [PMID 32041737]; FBXO7 (BioGRID) [PMID 32933748]; FBXO8 (BIND) [PMID 15494311]; FBXW11 (IntAct/BioGRID/HPRD) [PMID 12482991, 14743216, 22017875, 25332235, 25515538, 28514442 and 2 more]; FBXW7 (BioGRID) [PMID 26269414]; FGF2 (BIND) [PMID 15494311]; FGF4 (BIND) [PMID 15494311, 15829968]; FKBP8 (IntAct) [PMID 25609649]; FLI1 (BIND) [PMID 15494311, 15829968]; FLRT1 (BIND) [PMID 15494311, 15829968]; FOS (HPRD) [PMID 9468519]; FOSL1 (BIND) [PMID 15494311, 15829968]; FRMD8 (IntAct) [PMID 25609649]; G3BP2 (HPRD) [PMID 10969074]; GABARAPL2 (IntAct) [PMID 20562859]; GAL (BIND) [PMID 15494311, 15829968]; GAPDH (IntAct) [PMID 25609649]; GEMIN5 (BioGRID) [PMID 35831314].
NFKB1 interacts with GGCT (IntAct) [PMID 25609649]; GGH (BioGRID) [PMID 33961781]; GLG1 (BioGRID/HPRD) [PMID 14743216, 35831314]; GLUL (IntAct/BioGRID) [PMID 21988832]; GMPPA (IntAct) [PMID 25609649]; GNAS (IntAct) [PMID 25609649]; GNS (BioGRID) [PMID 35831314]; GPX8 (BioGRID) [PMID 27609421]; GRB14 (IntAct) [PMID 20195357]; GSK3B (BioGRID/HPRD) [PMID 11425860]; GSTP1 (BIND) [PMID 15494311, 15829968]; GTF2H1 (BIND) [PMID 15494311, 15829968]; GTF2I (BioGRID/HPRD) [PMID 14743216, 27609421, 35831314]; H1-0 (IntAct) [PMID 25609649]; H1-1 (IntAct) [PMID 25609649]; H1-2 (IntAct) [PMID 25609649]; H1-4 (BioGRID) [PMID 35831314]; H1-5 (IntAct) [PMID 25609649]; H2AC1 (IntAct) [PMID 25609649]; H2AC4 (IntAct) [PMID 25609649]; H2AC8 (IntAct) [PMID 25609649]; H2BC1 (IntAct) [PMID 25609649]; H2BC10 (IntAct) [PMID 25609649]; H2BC3 (IntAct) [PMID 25609649]; H2BC4 (IntAct) [PMID 25609649].
NFKB1 interacts with H2BC6 (IntAct) [PMID 25609649]; H2BC7 (IntAct) [PMID 25609649]; H2BC8 (IntAct) [PMID 25609649]; H4C1 (IntAct) [PMID 25609649]; H4C11 (IntAct) [PMID 25609649]; H4C12 (IntAct) [PMID 25609649]; H4C13 (IntAct) [PMID 25609649]; H4C14 (IntAct) [PMID 25609649]; H4C15 (IntAct) [PMID 25609649]; H4C16 (IntAct) [PMID 25609649]; H4C2 (IntAct) [PMID 25609649]; H4C3 (IntAct) [PMID 25609649]; H4C4 (IntAct) [PMID 25609649]; H4C5 (IntAct) [PMID 25609649]; H4C6 (IntAct) [PMID 25609649]; H4C8 (IntAct) [PMID 25609649]; H4C9 (IntAct) [PMID 25609649]; HACD3 (BioGRID) [PMID 27609421]; HBB (BIND) [PMID 15494311, 15829968]; HBE1 (BIND) [PMID 15494311, 15829968]; HDAC1 (IntAct/BioGRID/HPRD) [PMID 11931769, 12972430, 16319923, 17827154, 25241761]; HDAC2 (BioGRID) [PMID 17827154]; HDAC3 (BioGRID) [PMID 12972430, 15494311]; HDAC4 (BioGRID) [PMID 12917325]; HDAC5 (BioGRID) [PMID 12917325].
NFKB1 interacts with HGS (IntAct/BioGRID) [PMID 35140242]; HIF1AN (IntAct/DIP/BioGRID) [PMID 17003112, 25609649, 26972000]; HIGD1A (BioGRID) [PMID 27609421]; HK1 (IntAct) [PMID 25609649]; HMGA1 (BioGRID/HPRD) [PMID 9809067, 10357819]; HMGA2 (BioGRID/HPRD) [PMID 12693954]; HMGB1 (BioGRID/HPRD) [PMID 12604365]; HMGB2 (IntAct) [PMID 20195357]; HNRNPA2B1 (IntAct) [PMID 25609649]; HNRNPF (BioGRID) [PMID 35831314]; HNRNPH1 (IntAct) [PMID 25609649]; HNRNPK (IntAct) [PMID 25609649]; HNRNPM (IntAct) [PMID 25609649]; HNRNPU (IntAct) [PMID 25609649]; HOOK1 (BioGRID) [PMID 28718761]; HOOK3 (BioGRID) [PMID 28718761]; HOXC8 (IntAct) [PMID 25609649]; HPF1 (IntAct) [PMID 25609649]; HPRT1 (IntAct) [PMID 25609649]; HSD17B8 (IntAct) [PMID 25609649]; HSP90AB1 (IntAct/BioGRID) [PMID 25241761, 25609649]; HSP90AB2P (IntAct) [PMID 25609649]; HSP90AB3P (IntAct) [PMID 25609649]; HSPA1A (IntAct/BioGRID/HPRD) [PMID 9250404, 25609649, 32687490]; HSPA1B (IntAct/BioGRID/HPRD) [PMID 9250404, 25609649, 32687490].
NFKB1 interacts with HSPA1L (IntAct/BioGRID) [PMID 25241761, 25609649]; HSPA2 (IntAct) [PMID 25609649]; HSPA4 (DIP/BioGRID) [PMID 9250404]; HSPA5 (IntAct) [PMID 25609649]; HSPA6 (IntAct) [PMID 25609649]; HSPA7 (BioGRID) [PMID 32687490]; HSPA8 (IntAct) [PMID 25609649]; HSPA9 (IntAct/BioGRID) [PMID 25609649, 35831314]; HSPD1 (IntAct) [PMID 25609649]; HTATIP2 (BioGRID) [PMID 35831314]; HTT (IntAct) [PMID 17500595, 32814053]; ICA1 (IntAct) [PMID 25609649]; IFNGR1 (IntAct) [PMID 20195357]; IGF2 (BIND) [PMID 15494311, 15829968]; IGF2-AS (BIND) [PMID 15494311, 15829968]; IGF2BP1 (IntAct) [PMID 25609649]; IGHA1 (IntAct) [PMID 25609649]; IGKC (IntAct) [PMID 25609649]; IGLC2 (IntAct) [PMID 25609649]; IGLC3 (IntAct) [PMID 25609649]; IKBKB (IntAct/BioGRID/HPRD) [PMID 10469655, 11158290, 11976329, 14743216, 22536447, 25241761 and 2 more]; IKBKG (IntAct/DIP/BioGRID/HPRD) [PMID 14743216, 15043934, 25609649, 27609421, 35140242, 35271311]; IL2RA (HPRD) [PMID 2497520]; ILVBL (IntAct/BioGRID) [PMID 35140242]; IMPDH2 (IntAct/BioGRID) [PMID 25609649, 35831314].
NFKB1 interacts with INA (IntAct) [PMID 25609649]; INTS3 (IntAct) [PMID 20195357]; IQGAP2 (BioGRID/HPRD) [PMID 14743216, 35831314]; IQGAP3 (BioGRID) [PMID 27609421]; IRF1 (HPRD) [PMID 8746784]; IRF2 (BioGRID/HPRD) [PMID 8550813]; IRF8 (BioGRID) [PMID 8550813]; IRF9 (BioGRID) [PMID 8550813]; IRS4 (IntAct) [PMID 25609649]; ISG15 (IntAct) [PMID 25609649]; ITGB3BP (BioGRID/HPRD) [PMID 12244126]; JAKMIP1 (IntAct) [PMID 20195357]; JCHAIN (IntAct) [PMID 25609649]; JUN (BioGRID) [PMID 33572115]; KAT5 (BIND/BioGRID/HPRD) [PMID 15829968]; KIF5B (BioGRID) [PMID 35831314]; KLC1 (BioGRID) [PMID 35831314]; KLF5 (BioGRID/HPRD) [PMID 14573617, 16102021]; KPNA2 (IntAct/BioGRID/HPRD) [PMID 14743216, 25609649, 35831314]; KPNA3 (DIP/BioGRID/HPRD) [PMID 14743216, 35831314]; LARP1 (BioGRID) [PMID 35831314]; LMNB1 (IntAct) [PMID 25609649]; LMO1 (BIND) [PMID 15494311, 15829968]; LPAR6 (HPRD) [PMID 14743216]; LRBA (BIND) [PMID 15494311].
NFKB1 interacts with LRPPRC (IntAct/BioGRID/HPRD) [PMID 14743216, 25609649, 27609421, 35831314]; LRRIQ4 (IntAct) [PMID 25609649]; LYL1 (BioGRID/HPRD) [PMID 10023675]; MAP1LC3A (IntAct) [PMID 20562859]; MAP1LC3B (IntAct) [PMID 20562859]; MAP3K8 (IntAct/DIP/BioGRID/HPRD) [PMID 9950430, 12832462, 14743216, 15169888, 16291755, 21988832 and 4 more]; MCC (HPRD) [PMID 14743216]; MCCC1 (IntAct) [PMID 25609649]; MCCC2 (IntAct) [PMID 25609649]; MCM7 (IntAct) [PMID 25609649]; MED13 (BIND) [PMID 15494311]; MEN1 (BIND/DIP/BioGRID/HPRD) [PMID 11526476, 15494311, 15829968, 16651450]; MMP1 (BIND) [PMID 15494311, 15829968]; MOGS (BioGRID) [PMID 27609421]; MRPL23 (BIND) [PMID 15494311, 15829968]; MRPS31 (IntAct) [PMID 25609649]; MSH2 (IntAct) [PMID 25609649]; MTHFD1 (IntAct) [PMID 25609649]; MTIF2 (BioGRID/HPRD) [PMID 14743216, 35831314]; MTMR2 (IntAct/BioGRID) [PMID 27880917]; MTPAP (BioGRID) [PMID 27609421]; MTPN (BioGRID/HPRD) [PMID 11971907]; MXD3 (BioGRID) [PMID 7694229, 8255759]; MYC (BioGRID) [PMID 33024116]; MYL9 (HPRD) [PMID 14743216].
NFKB1 interacts with NAGK (IntAct) [PMID 25609649]; NAV3 (IntAct) [PMID 25609649]; NCAM1 (BIND) [PMID 15494311, 15829968]; NCBP1 (BioGRID) [PMID 35831314]; NCF1 (HPRD) [PMID 12618429]; NCOA1 (BIND/BioGRID/HPRD) [PMID 9556555, 10847592]; NCOA3 (BioGRID) [PMID 15383283]; NCOA6 (BioGRID) [PMID 10847592]; NCOR1 (BioGRID) [PMID 12150997]; NCOR2 (BioGRID/HPRD) [PMID 10777532, 15494311]; NDUFA10 (IntAct) [PMID 25609649]; NEK1 (BIND) [PMID 15494311]; NFKB2 (IntAct/DIP/BioGRID/HPRD) [PMID 8413211, 14743216, 15169888, 15660126, 21988832, 25609649 and 4 more]; NFKBIA (BIND/IntAct/DIP/BioGRID/HPRD) [PMID 7739549, 7891711, 8631829, 8887676, 9135156, 9426183 and 30 more]; NFKBIB (IntAct/DIP/BioGRID/HPRD) [PMID 11571291, 14685242, 14743216, 26186194, 27609421, 28514442 and 4 more]; NFKBID (IntAct/BioGRID) [PMID 28514442, 33961781]; NFKBIE (IntAct/DIP/BioGRID/HPRD) [PMID 9315679, 14743216, 27609421, 35140242]; NFKBIZ (BioGRID/HPRD) [PMID 11356851, 21988832]; NFRKB (HPRD) [PMID 2050119]; NFYC (IntAct/BioGRID) [PMID 28514442, 33961781]; NKRF (BioGRID/HPRD) [PMID 10562553]; NOL9 (BioGRID) [PMID 27609421]; NOTCH1 (IntAct/BioGRID/HPRD) [PMID 8642313, 11418662, 16319921]; NPAS1 (BioGRID) [PMID 33961781]; NPEPPS (IntAct) [PMID 25609649].
NFKB1 interacts with NPM1 (IntAct) [PMID 25609649]; NR3C1 (BioGRID/HPRD) [PMID 7823959, 16380507]; NR4A1 (BioGRID) [PMID 21988832]; NSDHL (IntAct) [PMID 25609649]; NSUN2 (IntAct) [PMID 25609649]; NTRK3 (IntAct/BioGRID) [PMID 35384245]; NUDCD2 (BioGRID) [PMID 32665550]; NUP98 (BIND) [PMID 15494311, 15829968]; OAT (IntAct) [PMID 25609649]; PADI3 (IntAct/BioGRID) [PMID 28514442, 33961781]; PALS2 (IntAct/BioGRID) [PMID 20195357]; PARP1 (IntAct/BioGRID/HPRD) [PMID 11590148, 16204234, 16799643, 25609649]; PC (BIND/IntAct) [PMID 15494311, 15829968, 25609649]; PCBD1 (IntAct/BioGRID) [PMID 20211142]; PCBP1 (IntAct) [PMID 25609649]; PCBP2 (IntAct) [PMID 25609649]; PCCA (IntAct) [PMID 25609649]; PCCB (IntAct) [PMID 25609649]; PCMT1 (IntAct) [PMID 25609649]; PDCD11 (IntAct/HPRD) [PMID 14624448]; PDCD2 (HPRD) [PMID 14743216]; PDCD6 (BioGRID) [PMID 27716508]; PDGFC (BIND) [PMID 15494311]; PDGFRB (HPRD) [PMID 16456542]; PDHA1 (IntAct) [PMID 25609649].
NFKB1 interacts with PDHB (IntAct) [PMID 25609649]; PELP1 (IntAct/BioGRID) [PMID 20195357]; PFKP (IntAct) [PMID 25609649]; PHF10 (BioGRID) [PMID 22334708]; PIK3R1 (HPRD) [PMID 16456542]; PIK3R2 (HPRD) [PMID 16456542]; PIK3R3 (HPRD) [PMID 16456542]; PIP (IntAct) [PMID 25609649]; PKD2 (BIND) [PMID 15494311]; PKM (IntAct) [PMID 25609649]; PLD3 (IntAct/BioGRID) [PMID 20195357]; PLEKHB1 (BIND) [PMID 15494311, 15829968]; PLS3 (IntAct) [PMID 20195357]; PML (IntAct/BioGRID) [PMID 21988832]; POLR1A (BioGRID) [PMID 35831314]; POLR1B (BioGRID/HPRD) [PMID 14743216, 35831314]; POLR1D (HPRD) [PMID 14743216]; POLR1E (BioGRID/HPRD) [PMID 14743216, 35831314]; POLR1G (BioGRID/HPRD) [PMID 14743216, 35831314]; POLR2A (BioGRID) [PMID 16319923]; POLR2H (BioGRID/HPRD) [PMID 14743216, 35831314]; POLR2L (HPRD) [PMID 14743216]; POTEKP (IntAct) [PMID 25609649]; POU2F1 (BioGRID) [PMID 35831314]; PPARG (BioGRID) [PMID 18556801].
NFKB1 interacts with PPARGC1A (BioGRID) [PMID 17785586]; PPME1 (BioGRID) [PMID 19156129]; PPP1CB (BioGRID) [PMID 35831314]; PPP1R13L (BioGRID) [PMID 29743530, 33961781]; PPP4C (BioGRID/HPRD) [PMID 9837938]; PRCP (BIND) [PMID 15494311, 15829968]; PRDX1 (IntAct) [PMID 25609649]; PRDX2 (IntAct) [PMID 25609649]; PRKACA (HPRD) [PMID 12947093]; PRKDC (IntAct) [PMID 25609649]; PRKN (BioGRID) [PMID 35256949]; PRNP (BioGRID) [PMID 36543142]; PRPH (IntAct) [PMID 25609649]; PRPS1 (IntAct) [PMID 25609649]; PRPS1L1 (BioGRID) [PMID 27609421]; PRPSAP2 (IntAct) [PMID 25609649]; PRSS1 (IntAct) [PMID 25609649]; PRSS3 (IntAct) [PMID 25609649]; PSMA4 (BioGRID) [PMID 8692272]; PSMC2 (IntAct) [PMID 25609649]; PSMC3 (IntAct) [PMID 25609649]; PSMD10 (BioGRID) [PMID 17904523]; PSMD11 (BioGRID) [PMID 35831314]; PSMD2 (IntAct) [PMID 25609649]; PTPN13 (BIND) [PMID 15494311].
NFKB1 interacts with PTPRF (IntAct) [PMID 25609649]; PYGM (BIND) [PMID 15494311, 15829968]; QPCTL (BioGRID) [PMID 27609421]; RACK1 (IntAct) [PMID 25609649]; RAD50 (IntAct) [PMID 25609649]; RAN (IntAct) [PMID 25609649]; RASAL2 (HPRD) [PMID 14743216]; RASGRP2 (BIND) [PMID 15494311, 15829968]; RBBP8NL (IntAct) [PMID 25609649]; RBL1 (BIND) [PMID 15494311, 15829968]; RBM25 (BioGRID) [PMID 35831314]; RBMX (IntAct) [PMID 25609649]; RBMXL2 (IntAct) [PMID 25609649]; REL (IntAct/DIP/BioGRID/HPRD) [PMID 8139561, 8413211, 14743216, 15143182, 25609649, 26186194 and 6 more]; RELA (BIND/IntAct/DIP/BioGRID/HPRD) [PMID 2050119, 8139561, 8255759, 8413211, 8798655, 9250404 and 49 more]; RELB (IntAct/DIP/BioGRID/HPRD) [PMID 12709443, 14743216, 21988832, 25609649, 27609421, 28514442 and 3 more]; RFC1 (BIND) [PMID 15494311]; RGS14 (IntAct/BioGRID) [PMID 21988832]; RIF1 (IntAct) [PMID 25609649]; RIPK1 (HPRD) [PMID 16291755]; RMC1 (IntAct) [PMID 25609649]; RNF123 (BioGRID) [PMID 25860612, 28389511, 28923245, 34873064]; RPL11 (IntAct) [PMID 25609649]; RPL30 (BioGRID/HPRD) [PMID 14743216, 35831314]; RPL6 (BioGRID/HPRD) [PMID 14743216, 35831314].
NFKB1 interacts with RPS10 (IntAct/BioGRID) [PMID 25609649, 27609421]; RPS10P5 (IntAct) [PMID 25609649]; RPS13 (HPRD) [PMID 14743216]; RPS14 (IntAct) [PMID 25609649]; RPS15 (BioGRID) [PMID 27609421]; RPS15A (IntAct) [PMID 25609649]; RPS16 (IntAct) [PMID 25609649]; RPS18 (IntAct) [PMID 25609649]; RPS28 (IntAct) [PMID 25609649]; RPS3 (IntAct/BioGRID) [PMID 18045535, 23188828, 25609649]; RPS3A (IntAct) [PMID 25609649]; RPS4X (IntAct) [PMID 25609649]; RPS6KA5 (BioGRID) [PMID 20129940]; RRM1 (BIND) [PMID 15494311, 15829968]; RSF1 (BioGRID) [PMID 15242768]; RUVBL1 (IntAct) [PMID 25609649]; RUVBL2 (BIND/IntAct/BioGRID) [PMID 15829968, 25609649]; RXRA (BioGRID/HPRD) [PMID 10075655]; SARAF (IntAct) [PMID 20195357]; SBSN (IntAct) [PMID 25609649]; SCCPDH (BioGRID) [PMID 27609421]; SCLT1 (IntAct) [PMID 25609649]; SEC61A1 (BioGRID) [PMID 27609421]; SEH1L (IntAct) [PMID 25609649]; SEMG1 (IntAct) [PMID 25609649].
NFKB1 interacts with SEMG2 (IntAct) [PMID 25609649]; SERPINA3 (BioGRID) [PMID 21988832]; SERPINB13 (BIND) [PMID 15829968]; SF1 (BIND/BioGRID) [PMID 12917325, 15494311, 15829968]; SF3B6 (BioGRID) [PMID 27609421]; SFPQ (BioGRID) [PMID 22536447]; SFXN1 (IntAct) [PMID 25609649]; SIN3A (HPRD) [PMID 17962807]; SKP1 (BioGRID/HPRD) [PMID 14743216, 35831314]; SLC1A2 (BIND) [PMID 15494311, 15829968]; SLC1A5 (IntAct) [PMID 25609649]; SLC25A10 (IntAct) [PMID 25609649]; SLC25A12 (IntAct) [PMID 25609649]; SLC25A13 (IntAct) [PMID 25609649]; SLC25A22 (IntAct) [PMID 25609649]; SLC25A3 (IntAct) [PMID 25609649]; SLC25A4 (IntAct) [PMID 25609649]; SLC25A5 (IntAct) [PMID 25609649]; SLC25A6 (IntAct) [PMID 25609649]; SLC3A2 (BIND) [PMID 15494311, 15829968]; SLC6A5 (BIND) [PMID 15494311, 15829968]; SLF1 (IntAct/BioGRID) [PMID 25609649, 35140242]; SLIRP (BioGRID) [PMID 27609421]; SMAD4 (IntAct/BioGRID) [PMID 25609649]; SNRPB (IntAct) [PMID 25609649].
NFKB1 interacts with SOCS3 (BioGRID) [PMID 21451109]; SP1 (BioGRID) [PMID 7933095, 16740634, 18083845, 33572115]; SPAG9 (BIND/IntAct/DIP/BioGRID) [PMID 14743216, 25609649, 27609421, 35140242, 35831314]; SPI1 (BIND/HPRD) [PMID 9094628, 15494311, 15829968]; SPPL2A (IntAct/BioGRID) [PMID 21988832]; SPRR1A (IntAct) [PMID 25609649]; SPTAN1 (IntAct) [PMID 20195357]; SPTBN1 (IntAct) [PMID 20195357]; SRF (BioGRID) [PMID 2108863]; SSR1 (IntAct/BioGRID) [PMID 25609649, 27609421]; STAT3 (IntAct/BioGRID/HPRD) [PMID 12057007, 25241761]; STAT5A (BioGRID) [PMID 21763497]; STAT6 (BioGRID/HPRD) [PMID 9317131, 9584180]; STUB1 (BioGRID) [PMID 34958118]; STXBP4 (IntAct) [PMID 25609649]; SUZ12 (BioGRID) [PMID 27634302]; SYNCRIP (IntAct) [PMID 25609649]; SYPL2 (IntAct) [PMID 25609649]; SYT8 (BIND) [PMID 15494311, 15829968]; TAB2 (BioGRID) [PMID 12150997]; TARDBP (IntAct) [PMID 25609649]; TBC1D1 (BIND) [PMID 15494311]; TBK1 (BioGRID) [PMID 14743216]; TCN1 (BIND) [PMID 15494311, 15829968]; TCP1 (IntAct) [PMID 25609649].
NFKB1 interacts with TEAD4 (BioGRID) [PMID 24213609]; TECR (BioGRID) [PMID 27609421]; TFAM (IntAct) [PMID 25609649]; TFAP2A (BioGRID) [PMID 19074833]; TMEM41B (BIND) [PMID 15494311, 15829968]; TMUB1 (BioGRID) [PMID 33060567]; TNFAIP3 (BioGRID) [PMID 28923245]; TNFSF11 (HPRD) [PMID 10635328]; TNIP1 (IntAct/DIP/BioGRID/HPRD) [PMID 14743216, 19695220, 21988832, 25609649, 33961781, 35140242 and 2 more]; TNIP2 (IntAct/DIP/BioGRID/HPRD) [PMID 14743216, 15169888, 21988832, 25609649, 27609421, 29084252 and 1 more]; TNIP3 (BioGRID) [PMID 14743216]; TNKS1BP1 (IntAct/BioGRID) [PMID 27173435]; TNRC6B (IntAct) [PMID 20195357]; TOMM22 (IntAct) [PMID 25609649]; TOP1MT (BioGRID) [PMID 35271311]; TP53 (HPRD) [PMID 14678988]; TP53BP1 (BioGRID/HPRD) [PMID 10646849]; TP53BP2 (BioGRID) [PMID 18448430]; TP63 (BioGRID) [PMID 21150337]; TRAP1 (IntAct) [PMID 25609649]; TRIM14 (BioGRID) [PMID 29053956]; TRIM28 (BioGRID) [PMID 35831314]; TRIM5 (BIND) [PMID 15494311, 15829968]; TRIM6 (BIND) [PMID 15494311, 15829968]; TRIM67 (BioGRID) [PMID 36215168].
NFKB1 interacts with TRIM72 (IntAct) [PMID 25609649]; TRIM9 (IntAct/BioGRID) [PMID 35140242]; TRIP4 (BioGRID/HPRD) [PMID 12077347]; TSC22D3 (BioGRID/HPRD) [PMID 11468175]; TSPAN32 (BIND) [PMID 15494311, 15829968]; TTF2 (IntAct) [PMID 25609649]; TUBA1A (IntAct) [PMID 25609649]; TUBA1B (IntAct) [PMID 25609649]; TUBA1C (IntAct) [PMID 25609649]; TUBA4A (IntAct) [PMID 25609649]; TUBB (IntAct/BioGRID) [PMID 22536447, 25609649]; TUBB1 (IntAct) [PMID 25609649]; TUBB2A (IntAct) [PMID 25609649]; TUBB3 (IntAct) [PMID 25609649]; TUBB4A (IntAct) [PMID 25609649]; TUBB4B (IntAct) [PMID 25609649]; TUBG1 (IntAct) [PMID 25609649]; TUFM (IntAct) [PMID 25609649]; TWIST1 (IntAct/DIP) [PMID 25266422]; TXN (BIND/IntAct/BioGRID/HPRD) [PMID 7788295, 25609649]; UBA52 (IntAct) [PMID 25609649]; UBD (HPRD) [PMID 15242768]; UBE2D2 (BioGRID) [PMID 9535861]; UBE2D3 (BioGRID/HPRD) [PMID 9535861, 10835356]; UBE2K (HPRD) [PMID 9535861].
NFKB1 interacts with UBE2L3 (IntAct) [PMID 25609649]; UBXN6 (BioGRID) [PMID 33961781]; UGT2A1 (HPRD) [PMID 18045535]; UNC5CL (BioGRID/HPRD) [PMID 14769797]; UQCRC2 (IntAct) [PMID 25609649]; USP9X (BioGRID) [PMID 27609421]; UVRAG (BIND) [PMID 15494311, 15829968]; VAPA (IntAct) [PMID 25609649]; VAPB (IntAct) [PMID 25609649]; VARS1 (IntAct) [PMID 25609649]; VCP (BioGRID) [PMID 26112410]; VDR (BioGRID) [PMID 26269414]; VIM (IntAct/BioGRID) [PMID 22536447, 25609649]; VIRMA (BioGRID) [PMID 29507755]; VPS26A (IntAct/BioGRID) [PMID 26496610]; VPS4A (IntAct) [PMID 20195357]; VTN (IntAct) [PMID 25609649]; WDR19 (BIND) [PMID 15494311]; WDR6 (BioGRID) [PMID 27609421]; WEE1 (BIND) [PMID 15494311, 15829968]; XPO1 (BioGRID) [PMID 26673895]; XRCC4 (IntAct/BioGRID) [PMID 26186194, 28514442, 33961781]; YWHAQ (IntAct/BioGRID) [PMID 21988832]; YY1 (BioGRID) [PMID 21988832, 35831314]; ZBTB9 (IntAct/BioGRID) [PMID 20211142].
NFKB1 interacts with ZFP36 (BioGRID) [PMID 19738286]; ZHX2 (BioGRID) [PMID 30026228]; ZPR1 (BIND) [PMID 15494311, 15829968]; ZRANB1 (BioGRID) [PMID 35944360].
NFKB1 is in a complex with CHUK (CORUM) [PMID 14743216]; COPB2 (CORUM) [PMID 14743216]; CUL1 (CORUM) [PMID 14743216]; DDX3X (CORUM) [PMID 14743216]; FBXW11 (CORUM) [PMID 14743216]; GLG1 (CORUM) [PMID 14743216]; GTF2I (CORUM) [PMID 14743216]; IKBKB (CORUM) [PMID 14743216]; IKBKG (CORUM) [PMID 14743216]; IQGAP2 (CORUM) [PMID 14743216]; KPNA2 (CORUM) [PMID 14743216]; KPNA3 (CORUM) [PMID 14743216]; LRPPRC (CORUM) [PMID 14743216]; MAP3K8 (CORUM) [PMID 14743216, 15169888]; MCC (CORUM) [PMID 14743216]; MTIF2 (CORUM) [PMID 14743216]; NCOA1 (CORUM) [PMID 9556555]; NFKB2 (CORUM) [PMID 14743216, 15782119]; NFKBIA (CORUM) [PMID 9738011, 11973130, 12620219, 12972430, 14743216, 15653317]; NFKBIB (CORUM) [PMID 11973130, 12620219, 14743216, 15653317]; NFKBIE (CORUM) [PMID 11973130, 12620219, 14743216, 15653317]; PDCD2 (CORUM) [PMID 14743216]; POLR1A (CORUM) [PMID 14743216]; POLR1B (CORUM) [PMID 14743216]; POLR1D (CORUM) [PMID 14743216].
NFKB1 is in a complex with POLR1E (CORUM) [PMID 14743216]; POLR1G (CORUM) [PMID 14743216]; POLR2H (CORUM) [PMID 14743216]; POLR2L (CORUM) [PMID 14743216]; POU2F1 (CORUM) [PMID 14707079]; POU2F2 (CORUM) [PMID 14707079]; RASAL2 (CORUM) [PMID 14743216]; REL (CORUM) [PMID 14743216, 15782119]; RELA (CORUM) [PMID 9556555, 9738011, 11973130, 12620219, 12972430, 14707079 and 3 more]; RELB (CORUM) [PMID 14743216, 15782119]; RPL30 (CORUM) [PMID 14743216]; RPL6 (CORUM) [PMID 14743216]; RPS13 (CORUM) [PMID 14743216]; SKP1 (CORUM) [PMID 14743216]; SPAG9 (CORUM) [PMID 14743216]; STAT3 (CORUM) [PMID 12057007]; TNIP1 (CORUM) [PMID 14743216]; TNIP2 (CORUM) [PMID 14743216, 15169888]; YY1 (CORUM) [PMID 14707079].